Organism: Candida dubliniensis CD36
Source: Gene Ontology annotations
Aspect: biological process
Evidence codes: IEA electronic annotation

Genes annotated directly (2):
- GSL1 (Gsl1p): acts upstream of or within, IEA
- GSL2 (Gsl2p): acts upstream of or within, IEA

Further genes annotated to more specific terms (3):
PGA4, GSC1, PHR2

GO term: (1->3)-beta-D-glucan biosynthetic process
The chemical reactions and pathways resulting in the formation of (1->3)-beta-D-glucans, compounds composed of glucose residues linked by (1->3)-beta-D-glucosidic bonds.
Identifier: GO:0006075
Synonyms: 1,3-beta-D-glucan biosynthetic process; 1,3-beta-glucan anabolism; 1,3-beta-glucan biosynthesis; 1,3-beta-glucan formation; 1,3-beta-glucan synthesis; beta-1,3 glucan anabolism
Parent terms: is a (1->3)-beta-D-glucan metabolic process; is a beta-glucan biosynthetic process
Child terms with annotated genes: cell wall (1->3)-beta-D-glucan biosynthetic process (3)
